GO term: PR-DUB complex
Species: Xenopus tropicalis
Database: Gene Ontology annotations
Description: A multimeric protein complex that removes monoubiquitin from histone H2A. In Drosophila and mammals, the core of the complex is composed of Calypso/BAP1 and Asx/ASXL1, respectively.
Identifier: GO:0035517
Synonyms: Polycomb repressive deubiquitinase complex
Parent terms: is a PcG protein complex
Aspect: cellular component
Evidence codes: IBA biological aspect of ancestor; ISS sequence or structural similarity

Genes annotated directly (4):
- asxl3 (ASXL transcriptional regulator 3): part of, IBA
- bap1 (BRCA1 associated deubiquitinase 1): part of, ISS
- asxl2 (ASXL transcriptional regulator 2): part of, IBA
- asxl1 (ASXL transcriptional regulator 1): part of, IBA
